Transcription factor: PLAG1 (PLAG1 zinc finger)
Species: Homo sapiens
Database: ChEA3, Enrichr query co-occurrence library
Content: the 300 genes that most often appear with the factor in gene lists submitted for enrichment analysis

Co-occurring genes (297):
NCOA3, EGR1, BHLHE40, TXNIP, AURKB, CCND2, FOS, LRIG1, HOOK2, PTP4A3, PXDN, DLEC1, PDPK1, DDIT4, CCND1, RORA, CREBRF, KLF4, HMGA2, SATB1, CDKN1A, RUNX1T1, TGFBR3, JUN, CDK6,
PIK3R1, PCDHB16, DUSP6, NFIA, SOX4, BCL6, ZEB1, IGF1R, VEGFA, MAFB, LEF1, LIFR, MYC, MEIS2, ARRDC3, SERPINB8, VSIG2, HOOK1, KLF12, FN1, KLHL24, ABCA1, NR4A3, ATF3, TCF7L2,
CXCL10, SLC2A3, RGS2, SESN3, ZBTB20, BTG2, NR4A2, HECA, MEIS1, ETV1, MEF2C, DPYSL2, TRPS1, SLC7A11, CPA4, SGK1, THBS1, CREB5, EGR2, NFIB, KIT, ID2, IGF2BP3, ZFHX4, EFNB2,
PRDM1, PMAIP1, LCOR, NDRG1, DDR2, EPHA4, BACH2, FOXP1, FGFR1, IGF2BP2, ETV5, SMIM29, CXCR4, VCAN, CCN2, ZEB2, NBEA, ARID5B, ITGA6, FOXO1, JAG1, ADM, SOX9, PBX1, PTGS2,
IGFBP5, NR3C2, SNAI2, FZD9, PMEPA1, XK, AHR, ZFHX3, EBF1, KLF9, SERPINE2, CHD6, DUSP5, ADD3, ETS1, TIMP3, ITGB8, FOXO3, BCL2, PIGU, RHOB, PEG10, RUNX2, NT5E, SLIT2,
DUSP12, CHCHD7, ZBTB10, CCN1, GEM, NRCAM, CADPS2, IL6ST, CYP1B1, LPAR1, ALCAM, NR3C1, IKZF2, TGFBR2, BCL11A, CCNG2, IGFBP3, HHAT, MITF, E2F7, ADAMTS1, ITM2C, MYB, ATXN1, FST,
TNFAIP3, TGFB2, ARL4C, SGK3, KLF10, FBXO32, MXI1, MRTFA, PRKCSH, BIRC3, PLPP3, ANGPT1, HEY1, INSIG1, FOSB, TSC22D3, NFAT5, PDE4D, CHEK2, SOCS2, KLF6, GATD3, PSD3, CRIM1, SEMA3A,
IRS2, PLAGL1, MME, ROBO1, SPRY1, DUSP4, TET1, TGFBI, SMAD7, EFNA2, INHBA, PAG1, TENT5C, RALGPS2, MECOM, PKIA, MELTF, HDAC9, CELSR1, MLLT3, BMF, FADS1, SMAD3, MET, SFRP1,
RUNX1, MYBL1, HOOK3, ZBTB16, FBN2, SERPINI1, JARID2, ID1, IFIT1, PGF, KLF5, EPAS1, CTDSP2, NIBAN1, SERPINE1, BTG1, PLK2, FBN1, BCL2L11, PDGFC, MTUS1, CDON, MAP3K1, TNS1, CFH,
CAV1, CDKN1C, SETBP1, DHRS3, PTCH1, WNT5A, LPP, CEMIP2, PDCD4, SPRY2, CPEB4, TP53INP1, BDNF, PKN1, OSER1, GSN, BMPR2, BNC2, METAP2, ZFP36L1, LTBP1, CD44, PTPRD, MAF, SSBP2,
PRNP, DNAJB4, PPARG, EGR3, PCMTD1, POPDC1, ABLIM1, COL5A1, NPTX1, HMGA1, PLPPR3, FAT4, MAFF, GADD45B, SATB2, PLSCR4, PCDH9, PBX3, TENT5A, CITED2, SLC5A3, MAP1B, MYLK, LONP1, LRP4,
FLRT3, LOXL2, ID3, BHLHE41, ATM, TINAGL1, CAMK2N1, NR2F2, TRIB2, VLDLR, VAV3, VGLL3, CA2, NRIP1, NAV2, YPEL2, PPARGC1A, REL, STAT1, COLEC11, PLCB1, RNF144A
